renal absorption
Xenopus laevis, Gene Ontology annotations

A renal system process in which water, ions, glucose and proteins are taken up from the collecting ducts, glomerulus and proximal and distal loops of the nephron. In non-mammalian species, absorption may occur in related structures (e.g. protein absorption is observed in nephrocytes in Drosophila, see PMID:23264686).

Identifier: GO:0070293
Synonyms: nephron absorption; renal reabsorption
Parent terms: is a renal system process
Child terms with annotated genes: renal water absorption (1)
Aspect: biological process
Evidence codes: ISS sequence or structural similarity

Genes annotated directly (1):
- kcnq1.L (potassium channel, voltage gated KQT-like subfamily Q, member 1 L homeolog): acts upstream of or within, ISS

Further genes annotated to more specific terms (1):
has2.S
